# cadherin binding (GO:0045296)

Organism: Rattus norvegicus
Source: miEAA, GO Annotations indirect mature

microRNAs (10):
rno-miR-130a-3p, rno-miR-200a-3p, rno-miR-290, rno-miR-30a-5p, rno-miR-30b-5p, rno-miR-30c-5p, rno-miR-30e-5p, rno-miR-382-5p, rno-miR-494-3p, rno-miR-99a-5p
